# Exfoliative dermatitis

Organism: Homo sapiens
Source: Enrichr library DisGeNET
Set type: genes associated with a disease
Resource: https://www.disgenet.org

Genes (45):
- RMRP (RNA component of mitochondrial RNA processing endoribonuclease)
- KLK5 (kallikrein related peptidase 5)
- CARD14 (caspase recruitment domain family member 14)
- MBTPS2 (membrane bound transcription factor peptidase, site 2)
- IVL (involucrin)
- CHD7 (chromodomain helicase DNA binding protein 7)
- RAG1 (recombination activating 1)
- PNPLA1 (patatin like domain 1, omega-hydroxyceramide transacylase)
- CYP4F22 (cytochrome P450 family 4 subfamily F member 22)
- LIG4 (DNA ligase 4)
- ALOX12B (arachidonate 12-lipoxygenase, 12R type)
- TSPYL2 (TSPY like 2)
- LIPN (lipase family member N)
- GJB2 (gap junction protein beta 2)
- CERS3 (ceramide synthase 3)
- ABCA12 (ATP binding cassette subfamily A member 12)
- MPDU1 (mannose-P-dolichol utilization defect 1)
- IL5 (interleukin 5)
- IL4 (interleukin 4)
- ERCC2 (ERCC excision repair 2, TFIIH core complex helicase subunit)
- CTLA4 (cytotoxic T-lymphocyte associated protein 4)
- NIPAL4 (NIPA like domain containing 4)
- TRBV20OR9-2 (T cell receptor beta variable 20/OR9-2 (non-functional))
- DCLRE1C (DNA cross-link repair 1C)
- CD28 (CD28 molecule)
- GTF2H5 (general transcription factor IIH subunit 5)
- RAG2 (recombination activating 2)
- SULT2B1 (sulfotransferase family 2B member 1)
- KIR3DL2 (killer cell immunoglobulin like receptor, three Ig domains and long cytoplasmic tail 2)
- ALOXE3 (arachidonate epidermal lipoxygenase 3)
- IL2RG (interleukin 2 receptor subunit gamma)
- ADA (adenosine deaminase)
- DSG1 (desmoglein 1)
- IL3 (interleukin 3)
- TNFRSF1B (TNF receptor superfamily member 1B)
- TGM1 (transglutaminase 1)
- KRT1 (keratin 1)
- ADAM17 (ADAM metallopeptidase domain 17)
- KRT10 (keratin 10)
- KIT (KIT proto-oncogene, receptor tyrosine kinase)
- EBP (EBP cholestenol delta-isomerase)
- SPINK5 (serine peptidase inhibitor Kazal type 5)
- IL7R (interleukin 7 receptor)
- DPP4 (dipeptidyl peptidase 4)
- TP53 (tumor protein p53)
